Organism: Mus musculus
Source: Alliance of Genome Resources disease annotations
Evidence codes: IEA electronic annotation

Associated genes (1):
- Fshb (follicle stimulating hormone beta): implicated via orthology, IEA based on FSHB (Hsa)

Further genes annotated to more specific terms (1):
- Wnt7a (WNT family member 7A)

Disease: amenorrhea
A female reproductive system disease that is characterized by the absence of menstruation.
Identifier: DOID:13938
Synonyms: absence of menstruation; amenia; postpartum amenorrhea; postpartum amenorrheas; primary amenorrhea
Parent terms: is a female reproductive system disease; is a Menstruation Disturbances
Child terms with annotated genes: Schinzel type phocomelia (1)
